Organism: Homo sapiens
Source: DGIdb

Targets (5):
- MTOR (mechanistic target of rapamycin kinase): inhibitor; GuideToPharmacology
- PIK3CA (phosphatidylinositol-4,5-bisphosphate 3-kinase catalytic subunit alpha): inhibitor; ChEMBL, GuideToPharmacology, JAX-CKB, OncoKB, TTD
- PIK3CB (phosphatidylinositol-4,5-bisphosphate 3-kinase catalytic subunit beta): inhibitor; GuideToPharmacology
- PIK3CD (phosphatidylinositol-4,5-bisphosphate 3-kinase catalytic subunit delta): inhibitor; GuideToPharmacology
- PIK3CG (phosphatidylinositol-4,5-bisphosphate 3-kinase catalytic subunit gamma): inhibitor; GuideToPharmacology

Compound: SERABELISIB
